Organism: Mus musculus
Source: MSigDB 2026.2.Mm, GO cellular component

Members (6):
Csprs, Mre11a, Mrnip, Nbn, Rad50, Sp100

Gene set: GOCC_MRE11_COMPLEX
Mre11 complex
Exact source: GO:0030870
